Organism: Homo sapiens
Source: Harmonizome
Chemical-gene interactions curated from literature

AXL (MP470)
CDH1, MAPK8 (yessotoxin)
CYP1A1 (dibenzo(1,4)dioxin)
ESR1, ESR2 (5-octylphenol)
DRD2, KCNH2 (carbetapentane)
PTGS1, SOD2 (Creatinine)
SHMT1 (Pyridoxine; A hydroxymethylpyridine with hydroxymethyl groups at positions 4 and 5, a hydroxy group at position 3 and a methyl group at position 2. (Chemical Entities of Biological Interest Ontology, CHEBI_16709))
BCL2 (mesoxalonitrile)
ANXA1, ERP29, HNRNPA2B1, PHB1, TP53 (eurycomanone; A quassinoid isolated from Eurycoma longifolia and has been shown to exhibit antineoplastic and antimalarial activties. (Chemical Entities of Biological Interest Ontology, CHEBI_65887))
APP (bathophenanthroline)
FMO1, MPO (4-fluoroaniline; A primary arylamine that is the derivative of aniline in which the hydrogen at position 4 has been substituted by fluorine. It is used as an intermediate in the manufacture of pharmaceuticals, herbicides and plant growth regulators. (Chemical Entities of Biological Interest Ontology, CHEBI_28546))
APP, ESR1 (farrerol; An organic molecular entity that has formula C17H16O5. (Chemical Entities of Biological Interest Ontology, CHEBI_67897))
FOS (Gastrins; A family of gastrointestinal peptide hormones that stimulate the secretion of gastric acid. Gastrin is found primarily in three forms: gastrin-34 ('big gastrin'), gastrin-17 ('little gastrin') and gastrin-14 ('minigastrin'). (Chemical Entities of Biological Interest Ontology, CHEBI_75436))
CAT (tiadenol)
DRD2 (alizapride)
UGT1A6 (3-ethylphenol; A phenol that has formula C8H10O. (Chemical Entities of Biological Interest Ontology, CHEBI_34332))
ACOX1, CYP11A1, CYP17A1, FAS, FASLG, RELA (nodularin; An ether that has formula C41H60N8O10. (Chemical Entities of Biological Interest Ontology, CHEBI_80043))
BCHE (Tetraisopropylpyrophosphamide)
ABCB1, ABCB11, ABCG2 (Elacridar)
AHR (Flavonols; Any hydroxyflavone in which is the ring hydrogen at position 3 of the heterocyclic ring is replaced by a hydroxy group. (Chemical Entities of Biological Interest Ontology, CHEBI_28802))
NR1I2 (L 742694)
FUT8, GMDS (Guanosine Monophosphate)
CGB3, F2RL3 (GYPGKF-NH(2))
AR, ESR1, ESR2 (2,4,6-trichlorophenyl-4'-aminophenyl ether)
AKR1B1, CXCL8, IL6 (Antigens, Plant)
HTR4 (RS 67333)
CASP3, IL6, NR1H3, PARP1, SNCA, SREBF1 (GW 3965; A diarylmethane that has formula C33H31ClF3NO3. (Chemical Entities of Biological Interest Ontology, CHEBI_79995))
EPHX1 (1,2-dihydroxy-1,2-dihydronaphthalene)
DDIT3, EIF2S1, ERN1, HSPA5, NPPA, SLC22A2 (Guanabenz)
KCNN3 (bicuculline methobromide)

Collection: CTD Gene-Chemical Interactions
